Organism: Homo sapiens
Source: DSigDB
Evidence: ChEMBL activity

Targets (1):
- EHMT2 (euchromatic histone lysine methyltransferase 2): Potency 14125.4 nM

Compound: salubrinal
